Curated Gene Ontology annotations of one organism
Evidence codes: EXP inferred from experiment

cellulase activity (molecular function, GO:0008810)
- MaCel5A (Endoglucanase MaCel5A): enables, EXP PMID:33968593

Organism: Microbulbifer sp. ALW1
